midazolam
Homo sapiens, DSigDB

Evidence: ChEMBL activity

Targets (5):
- BRD4 (bromodomain containing 4)
- BRD2 (bromodomain containing 2)
- CREBBP (CREB binding lysine acetyltransferase)
- BRDT (bromodomain testis associated)
- BRD3 (bromodomain containing 3)
